Organism: Homo sapiens
Source: Harmonizome dataset GO Biological Process Annotations
Set type: biological process
Association: gene-biological process associations from curated gene annotations
Measurement: association by literature curation

Genes (29):
- APC (APC regulator of Wnt signaling pathway)
- ARHGEF2 (Rho/Rac guanine nucleotide exchange factor 2)
- AURKA (aurora kinase A)
- AURKB (aurora kinase B)
- BMERB1 (bMERB domain containing 1)
- CCNB1 (cyclin B1)
- CIB1 (calcium and integrin binding 1)
- CKAP2 (cytoskeleton associated protein 2)
- CLASP1 (cytoplasmic linker associated protein 1)
- CLASP2 (cytoplasmic linker associated protein 2)
- CLIP3 (CAP-Gly domain containing linker protein 3)
- EML2 (EMAP like 2)
- EML4 (EMAP like 4)
- FGF13 (fibroblast growth factor 13)
- FKBP4 (FKBP prolyl isomerase 4)
- HDAC6 (histone deacetylase 6)
- INPP5J (inositol polyphosphate-5-phosphatase J)
- KATNB1 (katanin regulatory subunit B1)
- MAP6D1 (MAP6 domain containing 1)
- MAPRE1 (microtubule associated protein RP/EB family member 1)
- MID1 (midline 1)
- MID1IP1 (MID1 interacting protein 1)
- SBDS (SBDS ribosome maturation factor)
- SNCA (synuclein alpha)
- SPECC1L (sperm antigen with calponin homology and coiled-coil domains 1 like)
- STMN1 (stathmin 1)
- STMN2 (stathmin 2)
- TBCD (tubulin folding cofactor D)
- TRIM54 (tripartite motif containing 54)

Gene list: negative regulation of microtubule polymerization or depolymerization
Any process that stops, prevents, or reduces the frequency, rate or extent of microtubule polymerization or depolymerization. (Gene Ontology, GO_0031111)
Link: http://amigo.geneontology.org/amigo/term/GO:0031111
